# ZNF217

Organism: Homo sapiens
Source: Enrichr library Transcription Factor PPIs
Set type: proteins that physically interact with the named protein or belong to its complex

Genes (13):
CTBP1 CTBP2 DLG4 EHMT2 ELAVL1 GSK3B H3-4 HDAC2 KDM1A KDM5B MAPK9 RCOR1 UBC
